# smzl

Organism: Homo sapiens
Source: Harmonizome dataset GeneRIF Biological Term Annotations
Set type: biological term
Association: gene-biological term associations from literature-supported statements describing functions of genes
Measurement: association by literature curation

Genes (9):
CREBBP, USH2A, PLA2G4D, SDC1, CBFA2T3, FAT4, FBXO11, AMOTL1, TRRAP
